Organism: Homo sapiens
Source: Human Phenotype Ontology gene annotations

Genes with this phenotype in their diseases (6):
- HROB (homologous recombination factor with OB-fold): Ovarian Dysgenesis 11 (OMIM:620897, 2/2)
- TP63 (tumor protein p63): Limb-mammary syndrome (ORPHA:69085, very rare)
- PSMC3IP (PSMC3 interacting protein): ovarian dysgenesis 3 (OMIM:614324, 3/3)
- PMM2 (phosphomannomutase 2): PMM2-CDG (ORPHA:79318, occasional)
- AR (androgen receptor): Partial androgen insensitivity syndrome (ORPHA:90797, very frequent)
- PTPN11 (protein tyrosine phosphatase non-receptor type 11): LEOPARD syndrome 1 (OMIM:151100)

Phenotype: Aplasia of the ovary
Aplasia, that is failure to develop, of the ovary.
Identifier: HP:0010463
Synonyms: Absent ovary
Parent terms: is a Aplasia/Hypoplasia of the ovary
